microRNA: rco-miR171d
Species: Mus musculus
Database: DIANA-TarBase v9

Targets supported by HITS-CLIP (9):
- Vcp (valosin containing protein)
- Dgkd (diacylglycerol kinase, delta)
- Ahcyl2 (S-adenosylhomocysteine hydrolase-like 2)
- Cd200r1 (CD200 receptor 1)
- F2rl2 (coagulation factor II thrombin receptor like 2)
- Cpsf6 (cleavage and polyadenylation specific factor 6)
- Sash3 (SAM and SH3 domain containing 3)
- Hjurp (Holliday junction recognition protein)
- Thap12 (THAP domain containing 12)
